Immunoglobulin gamma Fc receptor IIIA (FCGR3A)
Therapeutic Target Database, clinical trial target

Gene: FCGR3A
Synonyms: FCGR3A
Class: Immunoglobulin
Function: Receptor for the Fc region of IgG. Binds complexed or aggregated IgG and also monomeric IgG. Mediates antibody-dependent cellular cytotoxicity (ADCC) and other antibody-dependent responses, such as phagocytosis.

Drugs by highest clinical status
Phase 2: AFM13
Phase 1/2: AFM24
Phase 1: RG6296
